# Cholesterol

Organism: Homo sapiens
Source: Harmonizome dataset HMDB Metabolites of Enzymes
Set type: metabolite
Association: protein-metabolite associations by manual literature curation
Measurement: association by literature curation

Genes (19):
ABCA1, ABCB1, ABCG2, APOA1, CEL, CH25H, CYP11A1, CYP27A1, CYP46A1, CYP7A1, DHCR24, DHCR7, LCAT, LIPA, RORA, SOAT1, SOAT2, STS, SULT2B1

Link: http://www.hmdb.ca/metabolites/HMDB00067
